# regulation of cytokinesis

Organism: Homo sapiens
Source: Gene Ontology annotations
Aspect: biological process
Evidence codes: IBA biological aspect of ancestor; IDA direct assay; IEA electronic annotation; IGI genetic interaction; IMP mutant phenotype; TAS traceable author statement

Any process that modulates the frequency, rate or extent of the division of the cytoplasm of a cell and its separation into two daughter cells.

Genes annotated directly (39):
- AHCTF1 (AT-hook containing transcription factor 1): involved in, IMP PMID:17098863
- ATXN10 (ataxin 10): involved in, IMP PMID:21857149; IMP PMID:25666058
- AURKA (aurora kinase A): involved in, IBA
- AURKB (aurora kinase B): involved in, IBA
- AURKC (aurora kinase C): involved in, IBA
- BBS4 (Bardet-Biedl syndrome 4): involved in, IMP PMID:15107855
- BCL2L1 (BCL2 like 1): involved in, IMP PMID:21840391
- BECN1 (beclin 1): involved in, IMP PMID:20208530; IMP PMID:20643123
- BIRC6 (baculoviral IAP repeat containing 6): involved in, IMP PMID:18329369; IEA
- CALM1 (calmodulin 1): involved in, IMP PMID:16760425; IEA
- CALM2 (calmodulin 2): involved in, IMP PMID:16760425; IEA
- CALM3 (calmodulin 3): involved in, IMP PMID:16760425; IEA
- CCDC66 (coiled-coil domain containing 66): involved in, IMP PMID:35849559
- CCP110 (centriolar coiled-coil protein 110): involved in, IMP PMID:16760425; IEA
- CETN2 (centrin 2): involved in, IMP PMID:16760425
- ENTR1 (endosome associated trafficking regulator 1): involved in, IDA PMID:23108400; IBA
- FSD1 (fibronectin type III and SPRY domain containing 1): involved in, IDA PMID:12445389
- GIT1 (GIT ArfGAP 1): involved in, IDA PMID:23108400
- KIF13A (kinesin family member 13A): involved in, IMP PMID:20208530
- KIF20A (kinesin family member 20A): involved in, IDA PMID:12939256
- KLHL13 (kelch like family member 13): involved in, IMP PMID:17543862; IBA; IEA
- KLHL21 (kelch like family member 21): involved in, IMP PMID:19995937
- KLHL9 (kelch like family member 9): involved in, IMP PMID:17543862; IBA; IEA
- MYO19 (myosin XIX): involved in, IMP PMID:25447992
- OSGIN1 (oxidative stress induced growth inhibitor 1): involved in, IMP PMID:38442170
- PDXP (pyridoxal phosphatase): involved in, IMP PMID:15580268
- PIK3C3 (phosphatidylinositol 3-kinase catalytic subunit type 3): involved in, IMP PMID:20208530; IMP PMID:20643123
- PIK3R4 (phosphoinositide-3-kinase regulatory subunit 4): involved in, IMP PMID:20643123
- PIN1 (peptidylprolyl cis/trans isomerase, NIMA-interacting 1): acts upstream of or within, IGI with CEP55 PMID:19638580; IMP PMID:19638580 | involved in, IEA
- PLK1 (polo like kinase 1): involved in, IMP PMID:12939256; IDA PMID:17351640
- PLK3 (polo like kinase 3): involved in, IMP PMID:16478733; TAS PMID:21840391
- PRC1 (protein regulator of cytokinesis 1): involved in, IDA PMID:17351640
- RAB11A (RAB11A, member RAS oncogene family): involved in, IMP PMID:15601896
- RAB11FIP3 (RAB11 family interacting protein 3): involved in, IMP PMID:15601896; IMP PMID:16148947; IBA; IEA
- RAB11FIP4 (RAB11 family interacting protein 4): involved in, IMP PMID:16148947; IBA; IEA
- SETD2 (SET domain containing 2, histone lysine methyltransferase): involved in, IDA PMID:27518565
- SH3GLB1 (SH3 domain containing GRB2 like, endophilin B1): involved in, IMP PMID:20643123
- UVRAG (UV radiation resistance associated): involved in, IMP PMID:20643123
- ZFYVE26 (zinc finger FYVE-type containing 26): involved in, IMP PMID:20208530; IBA

Further genes annotated to more specific terms (56):
ANKRD53, ARF6, BIRC5, CDC14A, CDC14B, CDC14C, CDC25B, CDC42, CDC6, CDCA8, CENPV, CHMP3, CHMP4C, CIT, CSPP1, CUL3, CUL4A, CUL4B, CXCR5, DCAF11, DCDC1, DDB1, DRD2, DRD3, E2F7,
E2F8, ECT2, EXOC7, GIPC1, INCENP, KIF14, KIF20B, KIF23, MAP10, MAP9, MRGPRX2, NUP62, OPN1LW, OPN1MW, OR1A2, OR2A4, PKN2, PKP4, PRKCE, RACGAP1, RBX1, RHOA, RXFP3, SPAST, SSTR5,
SVIL, TAS1R2, TAS2R13, VPS4A, WNK1, ZFYVE19

Identifier: GO:0032465
Synonyms: regulation of cell cycle cytokinesis
Parent terms: is a regulation of cell cycle process; is a regulation of cell division
Regulates: regulates cytokinesis
Child terms with annotated genes: negative regulation of cytokinesis (6); positive regulation of cytokinesis (47); regulation of mitotic cytokinesis (21)
